Organism: Homo sapiens
Source: Enrichr library DepMap CRISPR GeneDependency CellLines 2023
Set type: genes whose CRISPR knockout reduces the fitness of a cancer cell line
Resource: https://depmap.org/

Genes (563):
TM9SF2, MRPS35, NSUN4, PRKAR1A, MRPS28, RFK, POLQ, KMT2A, FAF2, MTHFD1, GLRX5, PFAS, DARS2, COA7, ZZZ3, MRPL48, GANAB, PRRC2A, ATP5MG, NDUFA8, WARS2, UAP1, ELAVL1, MRPL23, FOSL1,
SDHB, COX18, HSD17B10, METTL15, SCNM1, NDUFB6, METTL23, CIT, KLF16, NCOA4, PUS7, ICMT, STIP1, TRIM46, MAP3K7, POLE4, BET1, H2BC18, RANBP9, CS, SPCS1, SPTSSA, COX11, SEPHS2, GART,
VEZF1, TIMM17A, PPA2, RNF123, PSMG1, PTMS, BRD2, NDST1, GPATCH1, CUL2, MMGT1, SCG5, CXXC1, RAB1A, NRDC, UBE2S, MRPL20, ASH2L, FASTKD5, DNAJB12, KIAA2013, EAF1, EP300, ATP5PF, TRAPPC13,
PLEKHM1, GMNN, MIPEP, NMNAT1, ACSL3, DNAJC13, LSM12, UQCR11, GALE, OXSM, GLCE, IDH3A, HSD17B12, ARID2, SLC4A7, AGAP2, PRORP, LSM14A, EMC1, RNF40, ATP5ME, PAQR6, XYLT2, BRD7, HNRNPA1,
ABHD17A, MRPS31, PC, SOX9, EPOP, ELF2, TRNAU1AP, ANP32E, PRPF39, SETD5, CCDC43, STN1, MRPL28, UBAP2L, SLIRP, EMC4, KRTCAP2, NDUFAF3, MTERF3, UQCC3, BIRC6, ZRANB2, GLRX3, FCHO2, SDHA,
CNOT9, INHBE, DHX35, DNLZ, FLII, TKT, DPY30, NISCH, RAB7A, COA5, PDCD5, POLG2, SLC25A42, EXTL3, CEP131, VPS54, TM9SF3, SLC25A5, SUZ12, MRPL3, IMPDH2, CA5A, LMNA, IRF2BP2, ADSS2,
TRMT10C, ATP5MC1, TMEM165, TRIM28, NDST2, CCDC51, WAC, ZFX, SYNPO2L, NDUFB8, ASCC3, NME2, TWNK, JUN, UBE2A, PMVK, H2AC7, CD2BP2, PAPOLA, DNAJC19, VPS16, TUBB4B, EFR3A, DLST, DOLK,
DHX30, MTF1, HJV, ANKRD49, NDUFA2, AQP7, ELOF1, FAM50A, ADAT2, CHTF8, EEFSEC, CCDC12, ABHD11, YPEL1, COA3, COMP, CNIH4, MRM2, KRAS, MRPS17, SLC25A26, GATAD2A, HIGD2A, MRPL12, COX6C,
TAFAZZIN, PRUNE1, AAR2, MPRIP, H3-4, NDUFS2, PDE12, VPS52, TNPO1, EARS2, PITRM1, IPO5, DRAP1, ANKRD52, RAD54L2, MCMBP, DDX19A, B4GALT7, SCO2, FAAP20, CNOT7, SCYL1, TCERG1, EIF5AL1, COX4I1,
HNRNPF, PRDM10, NAMPT, NR2C2AP, C17orf58, RRAGA, H2AC21, TFAP4, CBLL1, TEN1, MEN1, UBA5, SMIM7, COX6B1, RABIF, DNAJA1, SINHCAF, WDR73, CLCC1, PARL, HNRNPD, PDCL, CHTF18, NARS2, HK2,
ARHGAP29, CALML6, AP1G2, KIF22, LAGE3, PTDSS1, KDM1B, DLD, E2F3, EMC6, HUS1, MRPS30, ZNF593, THRAP3, PPP6R3, NDUFB4, GCSH, RBM5, DHRS7B, COG6, TSFM, SMARCA4, UFM1, COX10, RPIA,
FRS2, MBTPS2, RNASEH2C, PBRM1, ZNHIT1, MAPK14, ODR4, NDUFB5, NDUFA13, IRF2BP1, TTC24, SLC25A10, NDUFA6, CDKN2AIP, RARS2, MRPL40, H2AC8, IRS2, ATPAF2, SPECC1L, LLPH, NEDD4L, YJEFN3, USE1, MRPL58,
FGFR1, EHMT2, MRPS7, DDX28, EDC4, OST4, POLR1G, KNTC1, OR4K1, KMT2D, NUP42, EXT2, G3BP1, NUP58, RPUSD4, MRPS25, MRPL19, MRPL17, KDSR, ZW10, RAB10, RAB18, ARID1B, HTT, SLC7A1,
LCE3A, TRUB2, UGDH, UBE4B, IMMT, AASDHPPT, RCC1L, DIP2B, GET4, NAA35, HMGN1, MT2A, TEAD4, KXD1, PPP2R2A, TRMT6, ISYNA1, POC1A, UBE2H, JMJD6, ARHGAP11A, MTRFR, INTS10, TBL1XR1, MTMR4,
METTL17, CASC3, UGP2, FARS2, CAD, PRM2, YIPF5, PTK2, RANBP1, EXT1, RNASEH2A, DDX1, PLCG1, LYSMD1, PGM3, COG4, UQCRQ, ZEB2, SLC10A7, QRSL1, GET1, PTAR1, COASY, SLC39A9, PIK3R4,
PEX11B, TADA2A, B3GAT3, TMX2, EXOC8, MRPL13, LIAS, PIGH, TROAP, PDK2, COQ2, GPI, CTDNEP1, EFNA3, HSF1, PARN, B3GALT6, CHD8, CDS2, CENPP, JUNB, HARS2, ALG10B, RELA, NFRKB,
PITPNM1, TXNRD1, CTNNA1, SEPTIN2, RAB6A, UFL1, NCDN, KCTD10, MRPL18, MRPL54, POTEH, NXT1, BCS1L, ZNF687, CACNB3, MTRF1L, CHRNG, MRPL24, CAMLG, RNF31, GJA3, YAP1, TRIM61, GLTP, NDUFB11,
DICER1, YPEL3, DCPS, AHCYL1, PTCD1, CARM1, C9orf78, METTL1, PRKRIP1, ATXN10, LARS2, MRPL14, MRPS9, ATP23, CDK5RAP3, ATAD5, ZC3H10, CLDN6, PTTG1, HOXD13, NDE1, DHODH, MRPS6, UMPS, GNPNAT1,
RHOA, COG7, PHF12, NGRN, PHF13, LCMT1, CYC1, ATIC, WWTR1, SLX9, GGCX, NDUFS1, BLM, CDC42SE1, MRPL47, H4C5, LIG1, TRAPPC2L, MRPL11, SSBP1, POLG, SLC2A1, COIL, RBSN, CCDC137,
DENND4B, INTS14, TAF1D, POLE3, ALG8, COG5, UXS1, MRPS18B, HAPLN2, ZNF217, SRRM2, MRPL15, UQCR10, ZC3H13, RILP, FBLIM1, CMTR2, FPGS, MUC20, C1QBP, SLC3A2, GOLGA6D, TPRKB, SPNS1, RGP1,
DROSHA, SLC25A19, MRPL50, SMS, TMEM242, MRE11, GFM1, SLC7A5, HSBP1, CDH2, DSCC1, THOC6, RNF168, MRPL46, RMI2, ENO1, DDN, PNISR, UBE2V1, GTF3C6, CHCHD3, BAP1, SDHAF2, YTHDF2, TSLIG3B,
PFDN4, AARS2, COA6, TWF1, RSAD1, TRMT61A, MAPK1, UQCRB, ATP5PO, ORC3, WDR4, RBM18, TEFM, POLR3D, RMND5A, SLC35B2, MRPS26, UNC50, PTBP1, CHUK, ATP2C1, RNH1, MARCHF9, PSTK, GATC,
MBNL1, ERAL1, MBTD1, SLC25A38, PKN2, MRPL16, KDM8, ADRM1, RCOR2, C19orf25, TACC3, IPPK, NUTM2A

Set: JMSU-1
